Gene list: MP_ABNORMAL_KIDNEY_CORTICOMEDULLARY_BOUNDARY_MORPHOLOGY
Species: Mus musculus
Database: MSigDB 2026.2.Mm, Mammalian Phenotype Ontology
Description: any structural anomaly of the region demarcating the renal medulla from the surrounding cortex; end-stage renal failure may be associated with loss of the normal corticomedullary boundary
Exact source: MP:0011376

Members (14):
Nphp1 Crim1 Cys1 Clcn5 Invs Mmp14 Wwtr1 Adamts1 Ace Ptgs2 Bcl2 Sdccag8 Gpc3 Thbs1
